H2A-H2B histone complex chaperone activity
Sus scrofa, Gene Ontology annotations

A histone chaperone that carries a H2A-H2B histone complex.

Identifier: GO:0000511
Synonyms: H2A-H2B histone carrier activity
Parent terms: is a histone chaperone activity
Aspect: molecular function
Evidence codes: IBA biological aspect of ancestor; IEA electronic annotation

Genes annotated directly (2):
- HIRIP3 (HIRA interacting protein 3): enables, IEA
- SUPT16H (SPT16 homolog, facilitates chromatin remodeling subunit): contributes to, IBA | enables, IEA
